serotonin binding
Drosophila melanogaster, Gene Ontology annotations

Binding to serotonin (5-hydroxytryptamine), a monoamine neurotransmitter occurring in the peripheral and central nervous systems, also having hormonal properties.

Identifier: GO:0051378
Synonyms: 5-hydroxytryptamine binding
Parent terms: is a cation binding; is a amine binding; is a heterocyclic compound binding
Aspect: molecular function
Evidence codes: IBA biological aspect of ancestor

Genes annotated directly (2):
- 5-HT2A (5-hydroxytryptamine (serotonin) receptor 2A): enables, IBA
- SerT (Serotonin transporter): enables, IBA
